# HNF1A-AS1 (HNF1A antisense RNA 1)

Organism: Homo sapiens
Source: LncTarD

Positively regulated targets (18):
- ATG5 (autophagy related 5): Hepatocellular carcinoma, ceRNA(miR-30b-5p), apoptosis process(-);cell autophagy(+); PMID 27084450
- BCL2 (BCL2 apoptosis regulator): Hepatocellular carcinoma, ceRNA(miR-30b-5p), apoptosis process(-);cell autophagy(+); PMID 27084450
- CCND1 (cyclin D1): Colorectal cancer, tumorigenesis(+);WNT/beta-catenin signaling pathway(+); PMID 29145164
- CDC34 (cell division cycle 34, ubiquitin conjugating enzyme): Gastric cancer, ceRNA(miR-661), cell cycle(+); PMID 30185552
- CDK6 (cyclin dependent kinase 6): Non-small cell lung cancer, ceRNA(miR-149-5p), cell proliferation(+);cell migration(+);cell invasion(+);tumorigenesis(+);cell cycle(+); PMID 31243821
- CEACAM5 (CEA cell adhesion molecule 5): Gastric cancer, biomarker; PMID 26472090
- CTNNB1 (catenin beta 1): Colorectal cancer, tumorigenesis(+);WNT/beta-catenin signaling pathway(+); PMID 29145164
- H19 (H19 imprinted maternally expressed transcript): Oesophageal adenocarcinoma, tumorigenesis(+); PMID 24000294
- HES1 (hes family bHLH transcription factor 1): Oral squamous cell carcinoma, cancer progression(+);Notch signaling pathway(+); PMID 30404566
- IL6 (interleukin 6): Hemangioma, ceRNA(miR-363-3p), cell migration(-);cell invasion(-);cell proliferation(-); PMID 34729750
- MAP2K4 (mitogen-activated protein kinase kinase 4): Malignant glioma, ceRNA(miR-363-3p), JNK signaling pathway(+);cell proliferation(+);apoptosis process(-); PMID 32779194
- MYC (MYC proto-oncogene, bHLH transcription factor): Colorectal cancer, tumorigenesis(+);WNT/beta-catenin signaling pathway(+); PMID 29145164
- NOTCH1 (notch receptor 1): Oral squamous cell carcinoma, cancer progression(+);Notch signaling pathway(+); PMID 30404566
- OTX1 (orthodenticle homeobox 1): Colon cancer, transcriptional regulation, angiogenesis(+);ERK/MAPK signaling pathway(+); PMID 32325080
- RRM1 (ribonucleotide reductase catalytic subunit M1): Gastric cancer, biomarker; PMID 26472090
- SIRT1 (sirtuin 1): Colon cancer, ceRNA(miR-34a), cell metastasis(+); PMID 28943452
- SOX4 (SRY-box transcription factor 4): Esophagus squamous cell carcinoma, ceRNA(miR-214), cell growth(+);cell metastasis(+); PMID 28656277
- TRIM32 (tripartite motif containing 32): Breast cancer, ceRNA(miR-20a-5p), cell proliferation(+);cell migration(+);cell invasion(+);epithelial to mesenchymal transition(+);cancer progression(+); PMID 32319789

Negatively regulated targets (6):
- CDKN1A (cyclin dependent kinase inhibitor 1A): Hepatocellular carcinoma, histone modification, cell proliferation(+); PMID 28292020
- miR-17-5p: Non-small cell lung cancer, sponge, cell proliferation(+);cell invasion(+); PMID 29289833
- MMP9 (matrix metallopeptidase 9): Esophagus squamous cell carcinoma, cell growth(+);cell metastasis(+); PMID 28656277, 30223861
- NKD1 (NKD inhibitor of Wnt signaling pathway 1): Hepatocellular carcinoma, histone modification, cell proliferation(+); PMID 28292020
- TP53 (tumor protein p53): Colon cancer, cell metastasis(+);apoptosis process(-); PMID 28943452
- VEGFA (vascular endothelial growth factor A): Esophagus squamous cell carcinoma, cell growth(+);cell metastasis(+); PMID 28656277, 30223861

Targets, other relation (2):
- EZH2 (enhancer of zeste 2 polycomb repressive complex 2 subunit): Hepatocellular carcinoma, interact with protein, cell proliferation(+); PMID 28292020
- PTPN6 (protein tyrosine phosphatase non-receptor type 6): Hepatocellular carcinoma, interact with protein, cell metastasis(-); PMID 29466992
